Male Germ Cell Tumor
Homo sapiens, DisGeNET, curated associations

UMLS: C3496549
Class: Neoplastic Process

Associated genes (4):
- FAS (Fas cell surface death receptor): score 0.30; CGI; 0 papers
- KIT (KIT proto-oncogene, receptor tyrosine kinase): score 0.30; CGI; 0 papers
- BCL10 (BCL10 immune signaling adaptor): score 0.30; CGI; 0 papers
- DICER1 (dicer 1, ribonuclease III): score 0.30; CGI; 0 papers
